Organism: Homo sapiens
Source: miEAA, GO Annotations indirect mature

microRNAs (27):
hsa-miR-891a-5p, hsa-miR-126-3p, hsa-miR-30e-3p, hsa-miR-24-3p, hsa-miR-339-3p, hsa-miR-146b-5p, hsa-miR-381-3p, hsa-miR-155-5p, hsa-miR-93-5p, hsa-miR-138-5p, hsa-let-7a-5p, hsa-miR-21-5p, hsa-miR-335-5p, hsa-miR-92a-3p, hsa-let-7b-5p, hsa-miR-26b-5p, hsa-miR-9-3p, hsa-miR-146a-5p, hsa-miR-15a-5p, hsa-miR-16-5p, hsa-miR-34a-5p, hsa-miR-942-5p, hsa-miR-139-5p, hsa-miR-199a-5p, hsa-miR-196a-5p,
hsa-miR-9-5p, hsa-miR-508-3p

microRNA set: I-kappaB/NF-kappaB complex (GO:0033256)
